GO term: sinoatrial node development
Species: Homo sapiens
Database: Gene Ontology annotations
Description: The process whose specific outcome is the progression of the sinoatrial (SA) node over time, from its formation to the mature structure. The SA node is part of the cardiac conduction system that controls the timing of heart muscle contraction. It relays electrical signals to the AV node.
Identifier: GO:0003163
Synonyms: SA node development; SAN development
Parent terms: is a atrial cardiac muscle tissue development; part of cardiac conduction system development
Child terms with annotated genes: sinoatrial node cell differentiation (5)
Aspect: biological process
Evidence codes: IEA electronic annotation; ISS sequence or structural similarity; NAS non-traceable author statement

Genes annotated directly (8):
- BMP4 (bone morphogenetic protein 4): involved in, NAS PMID:26786210
- CACNA1G (calcium voltage-gated channel subunit alpha1 G): involved in, NAS PMID:26786210
- GATA6 (GATA binding protein 6): involved in, IEA
- GJB6 (gap junction protein beta 6): involved in, NAS PMID:26786210
- HCN4 (hyperpolarization activated cyclic nucleotide gated potassium channel 4): involved in, NAS PMID:26786210
- SHOX2 (SHOX homeobox 2): involved in, ISS; IEA
- TBX18 (T-box transcription factor 18): acts upstream of or within, ISS
- TBX5 (T-box transcription factor 5): involved in, IEA; ISS PMID:11572777

Further genes annotated to more specific terms (3):
ISL1, TBX3, MESP1
